protein ADP-ribosylation
Danio rerio, FishEnrichr library Phenotype GeneRIF Predicted zscore

Set type: genes predicted for the term from their co-expression with genes already linked to it

Genes (79):
akap12b apela arf1 asb11 aspm aurka bmp2b ccnd1 cdc25b cdkl1 cdkn1ca cep72 cfap298 cfap53 ctsk daw1 dcbld2 ddx39ab dkc1 dld dnaaf4 dpy30 drc4 dvl2 efemp2a
elavl1a elavl2 erbb2 esco2 fbl fgfr1a flncb fn1a foxj1a fzd2 fzd7b gar1 gpc4 hcfc1a hdac1 her8a kdm6ba kif17 kitlga lbx2 lfng myh10 nes nipblb nusap1
oc90 pax3a pax6b pbx4 pdgfrb prdm5 rac1a racgap1 rarab runx1 ruvbl1 ruvbl2 ryk scube3 slc2a10 smarca4a smo snai1a snu13b snw1 sox11a sox3 ssrp1a sycp1 tgfb1a
ttk vwa2 wls yap1
